ZFP64
Homo sapiens, Harmonizome dataset Pathway Commons Protein-Protein Interactions

ZFP64 zinc finger protein.  (NCBI Entrez Gene Database, 55734)

Link: http://www.ncbi.nlm.nih.gov/gene/55734
Set type: interacting protein
Association: protein-protein associations from low-throughput or high-throughput protein-protein interaction data
Measurement: association by data aggregation

Genes (14):
TLE1, ZNF513, RNF2, MTUS2, ZBTB9, ZNF70, BARD1, ERG28, PPARGC1B, HECW2, UNC119, BEGAIN, SETDB1, MAFB
